Organism: Homo sapiens
Source: ChEA3 tissue library, heart
Content: genes co-expressed with the factor in samples of this tissue

Co-expressed genes (300):
MNX1, OTX2, FOXJ1, FGF20, SLC6A15, RPS27A, NLGN4Y, GABRG2, WNT16, APOC1, RPL36A, S100Z, RPS19, S100A14, DUSP4, CNTNAP2, TMEM92, RPL41, DMRTA2, BCL11B, SNRPF, GPR37, KCNH5, LMX1A, CAPN12,
RPS14, TMA16, RPS23, EPSTI1, SNRPD1, B3GNT4, LRRC75A, CLDN19, RPL37, PCDH11Y, RPS26, RPL34, RPS2P55, AGBL5, ATP12A, HOXA13, EMX1, RPS28, RP1-292B18.1, CLDN10, EME1, FOXQ1, GATC, POU5F1B, CENPW,
RPA3, PNPLA3, MTATP8P1, NEUROD1, GCNT1, DOC2A, RPS2P7, PCDH8, APOC1P1, CMTM7, TRIM59, UNC93A, NODAL, RP11-341N2.5, RSPH9, CLDN22, CTD-2192J16.22, DMRT1, MMACHC, GGTLC2, GTF2IRD1P1, RSPO2, RPL38, TBCA, BRF2,
RPL35A, TFAP2A, NKAIN4, RPL37A, DEGS2, SLC19A1, RNASEK-C17orf49, RPS6, PFDN4, CIMIP2A, RPL27A, RPL31, RP11-758I14.3, GPR87, SUMO2, PRAC1, GPR37L1, TXNDC17, SNRPB2, TMEM200B, GLCCI1, CORO2A, SNX22, TMEM229A, FSCN3,
RAD9A, AC009245.3, RP11-290O12.1, ATP6V1C2, RP11-468E2.2, RUMY4, KCNK12, FOXP3, P2RY11, CST4, CABP7, CNTD1, DDTL, CATSPERH, SH2D7, MED15P9, ARID3A, SYCE1L, RPL10AP6, PSMC1P10, SCML2P1, TRMT112, PAGE4, XAGE2, NACA4P,
CCDC74BP1, NPC2, RP11-486M3.3, RPS3, CXCL14, DEFA6, DAQB-143M3.10, ARL4D, GPR83, RPL23AP61, P2RX5-TAX1BP3, PNRC2P1, DLX5, NUFIP1, PITX1, RPLP1, DMRTA1, EIF5AL1, RP11-366M4.1, TRPC5, SRSF12, GCC1, CAMLG, B3GAT2, ZBED2,
CLEC1B, HPGD, PABPC3, AP000568.2, RP11-315D16.2, RP11-253E3.1, RAB17, RPL17-C18orf32, RP11-561B11.2, BCAT1, GSTA3, ERN2, SDR16C5, PLD4, C1orf56, TTC22, TVP23A, RPL23AP57, PCDH11X, GRIN3B, SET, RPSAP4, CCDC152, RPL36, SERP1,
SAMD11, DLX3, RPSAP48, LSM8, EIF2S2P3, CRH, PDZD7, PRICKLE4, NUCKS1P1, RP11-312J18.5, PROSER2, RPL31P11, PPT2-EGFL8, KMO, NEUROD2, NSA2, LDLRAD2, CTSV, RASSF6, UBA52, RPS29, PCDHA12, RP11-38O23.4, EGFL6, USP27X,
RP3-445O10.1, SNX6P1, RAD51, SNRPG, RPS6KA6, MARVELD2, RPL12P13, SREK1IP1, GULP1, RUMY1, MAGEA3, HS3ST3A1, NSUN5P2, CNIH4, CENPS-CORT, KLLN, HAS2, ARG2, PCDHA1, BLOC1S4, CTB-96E2.2, FGF23, CLUL1, TBR1, SALL4,
HSFY3P, LCMT2, LSM6, EGFL8, SLC30A8, GGACT, DLX6, RPL21P134, RPL23AP31, HMGB1P5, CCN6, SOX21, NOG, HNRNPF, NUDT17, XXBAC-BCX105D18.9, PRPF40A, METAP2, RP11-356M20.2, TMEM135, ITPRIPL1, NAP1L1P3, RIMS2, TAF4B, PCMTD1P2,
PTRHD1, EIF2S2, ZIC2, AMZ2P1, CENATAC, GATA3, SEM1, CASKIN1, RPS21, NECTIN4, PHLDA2, CETN3, YWHAZP2, SYCP3, COMMD6, RP11-529J17.3, PLPPR5, RNF39, GS1-393G12.13, SRY, DPP10, SST, TSPAN6, EPCAM, TMEM97,
SOX11, RP11-435I10.4, SUPT3H, HPCA, GS1-309P15.4, OXGR1, KCNMB4, MIS18A, STK24, RPS27P29, DISP3, KCNH8, CYRIB, NUDT11, CALY, CXADR, RP11-179A10.2, KLK2, SRP72, RBIS, RP5-928E24.4, DBF4, TMEM79, TPM4P1, HHIPL2

Transcription factor: NR0B1 (nuclear receptor subfamily 0 group B member 1)
